Organism: Rattus norvegicus
Source: Gene Ontology annotations
Aspect: biological process
Evidence codes: ISO sequence orthology

Genes annotated directly (3):
- Insig1 (insulin induced gene 1): involved in, ISO
- Rorc (RAR-related orphan receptor C): involved in, ISO
- Rora (RAR-related orphan receptor A): involved in, ISO

Further genes annotated to more specific terms (28):
- Mir96 (microRNA 96)
- Mlc1 (modulator of VRAC current 1)
- Dag1 (dystroglycan 1)
- Ces1d (carboxylesterase 1D)
- Lrp8 (LDL receptor related protein 8)
- Hmgcs1 (3-hydroxy-3-methylglutaryl-CoA synthase 1)
- Gpr155 (G protein-coupled receptor 155)
- LOC120102490 (insulin-induced gene 1 protein-like)
- Apoe (apolipoprotein E)
- Mir185 (microRNA 185)
- Cyp7a1 (cytochrome P450 family 7 subfamily A member 1)
- Dynap (dynactin associated protein)
- Abca1 (ATP binding cassette subfamily A member 1)
- Inhbc (inhibin subunit beta C)
- Inhbe (inhibin subunit beta E)
- Dll4 (delta like canonical Notch ligand 4)
- Smo (smoothened, frizzled class receptor)
- Osbpl7 (oxysterol binding protein-like 7)
- Gpld1 (glycosylphosphatidylinositol specific phospholipase D1)
- Ptch1 (patched 1)
- Inhbb (inhibin subunit beta B)
- Inhba (inhibin subunit beta A)
- Nfe2l1 (NFE2 like bZIP transcription factor 1)
- Insig2 (insulin induced gene 2)
- Aacs (acetoacetyl-CoA synthetase)
- Mir182 (microRNA 182)
- Lrp6 (LDL receptor related protein 6)
- Scp2 (sterol carrier protein 2)

GO term: cellular response to sterol
Any process that results in a change in state or activity of a cell (in terms of movement, secretion, enzyme production, gene expression, etc.) as a result of a sterol stimulus.
Identifier: GO:0036315
Parent terms: is a response to sterol; is a cellular response to lipid; is a cellular response to oxygen-containing compound
Child terms with annotated genes: SREBP-SCAP complex retention in endoplasmic reticulum (3); cellular response to cholesterol (25); cellular response to ergosterol (1)
